Organism: Homo sapiens
Source: Harmonizome dataset NURSA Protein-Protein Interactions
Set type: interacting protein
Association: protein-protein associations by co-occurrence of proteins in complexes recovered using IP-MS
Measurement: protein complex by immuno-precipitation followed by mass spectrometry

Genes (2):
- UBA5 (ubiquitin like modifier activating enzyme 5)
- COPB1 (coat protein complex I subunit beta 1)

Gene set: SHC1
SHC (Src homology 2 domain containing) transforming protein 1. This gene encodes three main isoforms that differ in activities and subcellular location. While all three are adapter proteins in signal transduction pathways, the longest (p66Shc) may be involved in regulating life span and the effects of reactive oxygen species. The other two isoforms, p52Shc and p46Shc, link activated receptor tyrosine kinases to the Ras pathway by recruitment of the GRB2/SOS complex. p66Shc is not involved in Ras activation. Unlike the other two isoforms, p46Shc is targeted to the mitochondrial matrix. Several transcript variants encoding different isoforms have been found for this gene. [provided by RefSeq, Feb 2011] (NCBI Entrez Gene Database, 6464)
Link: http://www.ncbi.nlm.nih.gov/gene/6464
